Set: NURF complex
Species: Homo sapiens
Database: Harmonizome dataset GO Cellular Component Annotations 2025
Description: An ISWI complex that contains an ATPase subunit of the ISWI family (SNF2L in mammals), a NURF301 homolog (BPTF in humans), and additional subunits, though the composition of these additional subunits varies slightly with species. NURF is involved in regulation of transcription from TRNA polymerase II promoters. (Gene Ontology, GO_0016589)
Link: http://amigo.geneontology.org/amigo/term/GO:0016589
Set type: cellular component
Association: gene-cellular component associations from curated gene annotations
Measurement: association by literature curation

Genes (7):
BACC1, HMGXB4, RBBP4, RBBP7, SMARCA1, BPTF, SMARCA5
